GO term: Ser-tRNA(Ala) deacylase activity
Species: Saccharomyces cerevisiae S288C
Database: Gene Ontology annotations
Description: Catalysis of the hydrolysis of misacylated Ser-tRNA(Ala).
Identifier: GO:0002196
Parent terms: is a aminoacyl-tRNA deacylase activity
Aspect: molecular function
Evidence codes: IBA biological aspect of ancestor; IDA direct assay

Genes annotated directly (1):
- YNL040W (putative alanine--tRNA ligase): enables, IDA PMID:20010690; IDA (part of aminoacyl-tRNA metabolism involved in translational fidelity) PMID:38869066; IBA
